Organism: Mus musculus
Source: DoRothEA
Confidence scale: A (highest, curated) to E (lowest, predicted from motifs or co-expression)

Confidence C, negative mode of regulation (1):
Il4

Confidence C, positive mode of regulation (75):
- Ccdc88c (coiled-coil domain containing 88C)
- Prkcq (protein kinase C, theta)
- Rreb1 (ras responsive element binding protein 1)
- Rgs3 (regulator of G-protein signaling 3)
- Gata3 (GATA binding protein 3)
- Dennd3 (DENN domain containing 3)
- Dock10 (dedicator of cytokinesis 10)
- Grap2 (GRB2-related adaptor protein 2)
- Pah (phenylalanine hydroxylase)
- Chn2 (chimerin 2)
- Tox2 (TOX high mobility group box family member 2)
- Inpp5d (inositol polyphosphate-5-phosphatase D)
- Lrig1 (leucine-rich repeats and immunoglobulin-like domains 1)
- Mtss1 (MTSS I-BAR domain containing 1)
- Tmc6 (transmembrane channel-like gene family 6)
- Cytip (cytohesin 1 interacting protein)
- Cxcr3 (C-X-C motif chemokine receptor 3)
- Clmn (calmin)
- Klhl6 (kelch-like 6)
- Tcf7 (transcription factor 7, T cell specific)
- Kdm2b (lysine (K)-specific demethylase 2B)
- Arhgap25 (Rho GTPase activating protein 25)
- Irf4 (interferon regulatory factor 4)
- Syne2 (spectrin repeat containing, nuclear envelope 2)
- Gfi1 (growth factor independent 1 transcription repressor)
- Cyth1 (cytohesin 1)
- Pstpip1 (proline-serine-threonine phosphatase-interacting protein 1)
- Il1r1 (interleukin 1 receptor, type I)
- Evl (Ena-vasodilator stimulated phosphoprotein)
- Akna (AT-hook transcription factor)
- Tmem131 (transmembrane protein 131)
- Tbc1d14 (TBC1 domain family, member 14)
- Smyd3 (SET and MYND domain containing 3)
- Rhoh (ras homolog family member H)
- Cxcr4 (C-X-C motif chemokine receptor 4)
- Gramd1b (GRAM domain containing 1B)
- Il10ra (interleukin 10 receptor, alpha)
- Il21r (interleukin 21 receptor)
- Tnfrsf8 (tumor necrosis factor receptor superfamily, member 8)
- Dock2 (dedicator of cyto-kinesis 2)
- Plac8 (placenta-specific 8)
- Egr2 (early growth response 2)
- Nlrc5 (NLR family, CARD domain containing 5)
- Stk17b (serine/threonine kinase 17b (apoptosis-inducing))
- Prlr (prolactin receptor)
- Brd10 (bromodomain containing 10)
- Rac2 (Rac family small GTPase 2)
- Auts2 (autism susceptibility candidate 2)
- Ikzf3 (IKAROS family zinc finger 3)
- Ksr1 (kinase suppressor of ras 1)
- Sh3bp5 (SH3-domain binding protein 5 (BTK-associated))
- Itk (IL2 inducible T cell kinase)
- Ebf1 (early B cell factor 1)
- Cd226 (CD226 antigen)
- Rab27a (RAB27A, member RAS oncogene family)
- Rassf5 (Ras association (RalGDS/AF-6) domain family member 5)
- Il12rb2 (interleukin 12 receptor, beta 2)
- Plec (plectin)
- Ciita (class II transactivator)
- Ifng (interferon gamma)
- Pde4d (phosphodiesterase 4D, cAMP specific)
- Ank3 (ankyrin 3, epithelial)
- Crtam (cytotoxic and regulatory T cell molecule)
- Fyn (Fyn proto-oncogene, Src family tyrosine kinase)
- Gas7 (growth arrest specific 7)
- Add3 (adducin 3)
- Rasgrp1 (RAS guanyl releasing protein 1)
- Ikzf1 (IKAROS family zinc finger 1)
- Galnt10 (polypeptide N-acetylgalactosaminyltransferase 10)
- Hivep1 (human immunodeficiency virus type I enhancer binding protein 1)
- Ern1 (endoplasmic reticulum to nucleus signalling 1)
- Tiam1 (T cell lymphoma invasion and metastasis 1)
- Sema4d (sema domain, immunoglobulin domain (Ig), transmembrane domain (TM) and short cytoplasmic domain, (semaphorin) 4D)
- Septin9 (septin 9)
- Slamf7 (SLAM family member 7)

Transcription factor: Tbx21 (T-box 21)
